EIF2AK2 (eukaryotic translation initiation factor 2 alpha kinase 2)
Homo sapiens, KEA3, PhosphoSitePlus 2021 library

Content: substrates from PhosphoSitePlus

Substrates (7):
CDK1, EIF2AK2, EIF2S1, KDM4C, MAPT, PPP2R5A, TP53
